Relations of Homo sapiens SH2D3C in MSigDB transcription factor motif sets, through Pathway Commons

SH2D3C has its expression controlled by AR; ELK1; GATA4; LMO2; MAZ; MEIS1; PAX4; SP1; SPI1; TCF3; ZEB1.